High-frequency hearing impairment
Homo sapiens, Human Phenotype Ontology gene annotations

A type of hearing impairment affecting primarily the higher frequencies of sound (3,000 to 6,000 Hz).

Identifier: HP:0005101
Synonyms: Hearing loss, high-frequency; High frequency hearing loss; High-frequency deafness; Progressive high frequency hearing loss; Progressive high-frequency hearing loss
Parent terms: is a Hearing impairment

Genes with this phenotype in their diseases (8):
- AP1S2 (adaptor related protein complex 1 subunit sigma 2): syndromic X-linked intellectual disability 5 (OMIM:304340)
- DSPP (dentin sialophosphoprotein): deafness, autosomal dominant 39, with dentinogenesis imperfecta 1 (OMIM:605594)
- GJB3 (gap junction protein beta 3): autosomal dominant nonsyndromic hearing loss 2B (OMIM:612644)
- LMX1A (LIM homeobox transcription factor 1 alpha): autosomal dominant nonsyndromic hearing loss 7 (OMIM:601412)
- MYH9 (myosin heavy chain 9): autosomal dominant nonsyndromic hearing loss 17 (OMIM:603622)
- POLRMT (RNA polymerase mitochondrial): combined oxidative phosphorylation deficiency 55 (OMIM:619743, 1/8)
- RPGR (retinitis pigmentosa GTPase regulator): primary ciliary dyskinesia-retinitis pigmentosa syndrome (OMIM:300455)
- SMPX (small muscle protein X-linked): hearing loss, X-linked 4 (OMIM:300066)
